PMC10319848-mmc1.pdf-3-PRRX2 PRRX2
Homo sapiens, Enrichr library Rummagene transcription factors

Study: PMC10319848
Set type: gene sets mined from supplementary tables of open-access papers
Resource: https://rummagene.com/

Genes (32):
- INHBA (inhibin subunit beta A)
- MYL9 (myosin light chain 9)
- COL4A2 (collagen type IV alpha 2 chain)
- IFITM3 (interferon induced transmembrane protein 3)
- DPYSL3 (dihydropyrimidinase like 3)
- TGFBI (transforming growth factor beta induced)
- COL4A1 (collagen type IV alpha 1 chain)
- FSTL1 (follistatin like 1)
- GSN (gelsolin)
- IFITM2 (interferon induced transmembrane protein 2)
- STC2 (stanniocalcin 2)
- CSRP2 (cysteine and glycine rich protein 2)
- SPARC (secreted protein acidic and cysteine rich)
- AEBP1 (AE binding protein 1)
- LPAR1 (lysophosphatidic acid receptor 1)
- CSPG4 (chondroitin sulfate proteoglycan 4)
- TIMP1 (TIMP metallopeptidase inhibitor 1)
- ISLR (immunoglobulin superfamily containing leucine rich repeat)
- DCLK1 (doublecortin like kinase 1)
- CNN2 (calponin 2)
- RUNX1 (RUNX family transcription factor 1)
- CCN2 (cellular communication network factor 2)
- ATF3 (activating transcription factor 3)
- FRZB (frizzled related protein)
- TNC (tenascin C)
- NR2F1 (nuclear receptor subfamily 2 group F member 1)
- IER3 (immediate early response 3)
- SFRP1 (secreted frizzled related protein 1)
- TPM2 (tropomyosin 2)
- CCN4 (cellular communication network factor 4)
- MMP14 (matrix metallopeptidase 14)
- EMILIN1 (elastin microfibril interfacer 1)
